# childhood acute lymphocytic leukemia

Organism: Homo sapiens
Source: Alliance of Genome Resources disease annotations
Evidence codes: IDA direct assay; IEP expression pattern

An acute lymphocytic leukemia occurring during childhood.

Associated genes (2):
- CTCF (CCCTC-binding factor): marker, IEP PMID:24393203
- TES (testin LIM domain protein): implicated, IDA PMID:20573277

Identifier: DOID:0080144
Synonyms: childhood acute lymphoblastic leukemia; childhood ALL
Parent terms: is a childhood leukemia; is a acute lymphoblastic leukemia
